# NONHSAG052752

Organism: Homo sapiens
Source: miEAA, NPInter mature

microRNAs (3):
hsa-miR-7-2-3p, hsa-miR-613, hsa-miR-375-3p
